RFX3 (regulatory factor X3)
Homo sapiens, ChEA3 tissue library, circulatory

Content: genes co-expressed with the factor in samples of this tissue

Co-expressed genes (300):
BRWD3, INO80D, LCOR, BAZ2B, MBTD1, MED28, ZNF33A, CRLF3, ZFP14, ZNF292, N4BP2L2, EYS, ZNF43, ARID2, KANSL1, NFAT5, PHIP, ZNF107, ZNF431, C12orf76, ZNF652, ZBTB44, PGBD2, POU2F1, CASD1,
SOS2, PLG, ZNF254, GLB1L3, NIPBL, ATRX, HYCC2, CD302, AGO3, ZMYM2, SREK1, ATAD2B, UBN2, ZNF445, ZNF518A, NCOR1, ZNF708, AAK1, ARID1B, DGKH, DDX17, RNF138, SCAF11, PHC3, PAPOLG,
ZBTB25, RP11-453N18.1, ABCA5, GALR1, PDE6A, RPS6KA5, FAM221A, ALG13, ZNF793, ZNF506, EFCAB13, GCSAML, NKTR, KLRD1, BRWD1, SPATA6L, CFLAR, RP11-1023L17.1, KAT6A, NSD3, DLEU1, C4orf36, CTD-2554C21.2, ATF7IP, RP11-646I6.3,
TMC2, TRIM33, TNRC6B, ZNF430, ATXN7, PTBP2, NCBP3, QKI, TRAPPC3L, SGK3, USP49, SFT2D2, LHFPL5, GPATCH2L, ZBTB37, EFCAB5, SMG1P1, DNAJB14, DCP2, TMEM236, C2CD5, ZNF680, SMG1, KANSL1L, FCHO2,
PFN1P2, ZNF791, ZNF587, CYB5R4, FNTA, PTEN, LNPEP, HELB, ZNF224, CCDC125, KDM7A, ARHGEF6, OLA1P3, CCP110, POC1B, MAK, RP11-33B1.1, SATB1, SMAD2, KMT2C, BPTF, AP000769.1, POU5F2, CTD-2311M21.2, FGD2,
ZNF8, FAM241A, HOOK3, B4GALNT2, AKR1B15, HMBOX1, INTS6, CEP85L, CLMN, CASP8AP2, USF3, ITK, QTMAN, HNRNPH1, PCDHA4, ATP8A1, ASPA, BLOC1S6, FOXN3, CPEB3, IYD, OXNAD1, USP15, ODF2L, ACSBG1,
MTRFR, MBD5, ZNF483, XRN1, AL023806.1, AFF1, SERPINA10, LRCH3, ZNF546, RPAP2, RP11-153M7.3, TASOR, JMJD1C, HECA, KIAA0825, ZNF37BP, AC007790.4, ASH1L, PLEKHA1, RP11-226E21.4, UNC80, ZC3H11A, KLF8, MTND4P7, TET2,
UBXN7, N4BP2, AC073333.1, RP11-308D16.2, TEX35, KCNJ13, ZBTB20, ZNF562, EIF4E3, TTC7B, MARCHF1, TUT4, SLC27A5, ANKRD36BP2, AGO4, VPS13C, CCNT2, MTO1, CCDC30, DMTF1, SHPRH, TIGD1, HLA-DQA1, NRDE2, NPIPB4,
ATOSA, LRIG2, ZBTB10, ZNF440, STARD9, OPRM1, ZNF347, AP4S1, SLFN12L, NPAP1, ZNF207, CHRM5, ZNF670-ZNF695, ZNF37A, ACSM2A, CNOT6L, DENND6A, NPAT, VCPIP1, ATXN3, KRABD5, NCKAP1L, RSF1, GPR18, SMCHD1,
GADL1, CREBZF, ABRAXAS1, DDHD1, KPNA5, LATS1, MPV17L, ELK4, PAPOLA, ZEB2, ARL17B, PDS5B, PUM2, ZNF721, BMP2K, STK33, NIBAN3, ZNF280D, TAOK1, LDLRAD4, ASB4, ZNF675, RBM33, HAPSTR1, ZNF264,
CTDSPL2, IGFL4, ZNF891, RAPGEF6, C2orf92, RLIMP1, ZNF678, NXNL2, ANKLE1, RP11-632K20.7, ITSN2, MKLN1, RPS20P22, ZNF283, SIGLEC10, PTBP3, EPB41L4A, ABO, RP11-157K17.5, SMIM8, ZNF154, RP11-455G16.1, DISC1, ERVW-1, TPH2,
RSBN1, FGF13, REL, OPHN1, RREB1, RP11-203I2.2, AC092881.1, SNX29P2, SYNE2, ZNF383, NOPCHAP1, FBXL20, RP11-484L7.2, DBT, SLC35A3, TET1, RP11-124L9.2, NAIP, ZNF529, GNAL, NPIPB5, ACBD7, AC008072.1, C4BPB, CNKSR3
